Phenotype: chemical compound accumulation: abnormal ((1->3)-beta-D-glucan)
Species: Saccharomyces cerevisiae S288C
Database: Saccharomyces Genome Database phenotype annotations
Parent terms: is a chemical compound accumulation: abnormal

Genes whose perturbation gives this phenotype (3):
- GSR1 (Gsr1p): overexpression, classical genetics, increased deposition of 1,3-beta-glucan at sites where Gsr1p is normally localized PMID:38452761
- FUS2 (Fus2p): null, classical genetics, alpha-factor, increased staining along the entire surface of the shmoo projection, contrasting with wt cells which PMID:15514049
- LRG1 (GTPase-activating protein LRG1): null, classical genetics, alpha-factor, increased staining along the entire surface of the shmoo projection, contrasting with wt cells which PMID:15514049
